# ZK93426

Organism: Homo sapiens
Source: DGIdb

Targets (4):
- GABRA5 (gamma-aminobutyric acid type A receptor subunit alpha5): modulator; GuideToPharmacology
- GABRA1 (gamma-aminobutyric acid type A receptor subunit alpha1): modulator; GuideToPharmacology
- GABRA3 (gamma-aminobutyric acid type A receptor subunit alpha3): modulator; GuideToPharmacology
- GABRA2 (gamma-aminobutyric acid type A receptor subunit alpha2): modulator; GuideToPharmacology
